Disease: WAARDENBURG SYNDROME, TYPE IIA
Species: Homo sapiens
Database: DisGeNET, all sources
UMLS: C1860339
Class: Disease or Syndrome

Score 0.3 or more (1):
- MITF (melanocyte inducing transcription factor)

Score 0.1 to 0.3 (2):
- SOX10 (SRY-box transcription factor 10)
- POLR2F (RNA polymerase II, I and III subunit F)

Score below 0.1, mostly text-mined (4):
- CISD2 (CDGSH iron sulfur domain 2)
- GJB2 (gap junction protein beta 2)
- KITLG (KIT ligand)
- PAX3 (paired box 3)
